MP_ACANTHOCYTOSIS
Mus musculus, MSigDB 2026.2.Mm, Mammalian Phenotype Ontology

presence of erythrocytes characterized by multiple spiny (thorn-like) cytoplasmic projections

Exact source: MP:0010177

Members (12):
- Ahsp (alpha hemoglobin stabilizing protein)
- Ank1 (ankyrin 1, erythroid)
- Asl (argininosuccinate lyase)
- Fermt3 (fermitin family member 3)
- Nckap1l (NCK associated protein 1 like)
- Nfe2l2 (nuclear factor, erythroid derived 2, like 2)
- Nmnat3 (nicotinamide nucleotide adenylyltransferase 3)
- Ppp1r15a (protein phosphatase 1, regulatory subunit 15A)
- Prkab1 (protein kinase, AMP-activated, beta 1 non-catalytic subunit)
- Sptb (spectrin beta, erythrocytic)
- Ttc7 (tetratricopeptide repeat domain 7)
- Vps13a (vacuolar protein sorting 13A)
